Organism: Escherichia coli K-12
Source: Gene Ontology annotations
Aspect: molecular function
Evidence codes: IDA direct assay

Genes annotated directly (1):
- pabB (aminodeoxychorismate synthase subunit 1): enables, IDA PMID:11841211

GO term: tryptophan binding
Binding to 2-amino-3-(1H-indol-3-yl)propanoic acid.
Identifier: GO:0120284
Synonyms: Trp binding
Parent terms: is a amino acid binding; is a carboxylic acid binding; is a cation binding; is a heterocyclic compound binding
